Organism: Saccharomyces cerevisiae
Source: YeastEnrichr library GO Biological Process 2018
Set type: genes annotated to a Gene Ontology biological process

Genes (26):
CCC1 CDC43 COS3 CSG2 ECM27 FRE8 GDT1 MDM38 MNR2 NHA1 PCA1 PGM2 PHO80 PMC1 PMR1 PPZ1 PPZ2 SPF1 TOK1 TRK1 TRK2 VCX1 VMA2 VNX1 YLH47
YPK9

Gene set: cellular metal ion homeostasis (GO:0006875)
